Organism: Homo sapiens
Source: ChEA3 tissue library, breast
Content: genes co-expressed with the factor in samples of this tissue

Co-expressed genes (300):
INTS1, TMEM259, ARHGEF17, ZNF316, TNRC18, POLRMT, CRIP2, PKD1, ANAPC2, PLEKHH3, WDR24, LAMA5, NCKAP5L, MIB2, RHBDF1, AGRN, SBNO2, LZTS2, RHOT2, PIP5K1C, DUSP8, TAF1C, RP11-1212A22.1, CIC, SIX5,
SHC2, CEP170B, PPP1R12C, SPPL2B, LTBP3, RP11-958N24.1, TUBGCP6, TSC2, AMDHD2, ZNF865, TLE2, PKD1P6, DGKQ, CTBP1, PIGQ, SNAPC4, PKD1P1, PLXNB2, FZR1, FASTK, ABHD17A, UBALD1, MAN2C1, DMPK, EML3,
ADAMTS13, GLIS2, CLCN7, ACAP3, HDAC7, APBB3, LAMB2, FBXW5, SCAF1, MIDN, MAPK8IP3, WDR6, NPDC1, HDAC10, SGSM2, MAP3K6, TELO2, RP11-514P8.6, RUSF1, RNF31, LZTR1, FHIP2B, CAPN10, GAA, MAP3K11,
ZNF213, SCRN2, PPP1R16A, HDAC5, ZC3H3, TBKBP1, MED25, TNK2, LMF2, FKBP8, ARHGEF10L, OBSL1, NEURL4, PLEKHM2, NCOR2, ZBTB7B, ENGASE, ARVCF, SGSH, NOXA1, IDUA, PACS2, D2HGDH, ARFGAP1, TECPR1,
TNS2, CAPN15, ZDHHC1, EPS8L1, MAU2, PNPLA7, NISCH, OPLAH, BTBD2, RAB40C, TEKTIP1, TYK2, CAMSAP3, MAP1S, INPP5E, LRCH4, SYMPK, PRSS22, ZNF205, PIM3, MYL5, SLC12A4, RHPN1, BRF1, FAAP100,
SCAP, IRF2BP1, HSF1, MGRN1, PNPLA2, CAMTA2, FLYWCH1, PWWP2B, GRAMD1A, VPS9D1, WDR81, C1orf159, PFKL, MEGF6, TEAD3, GLI4, TUT1, AKAP17A, ADGRL1, NFIC, RTEL1-TNFRSF6B, SF3A2, ADAMTS10, KMT2B, MXD4,
CHKB-CPT1B, MAPK11, MROH1, BICDL2, GPAA1, PCED1A, TRABD, GSDMD, TBC1D17, SMTN, ARMC5, RAB11FIP3, EPS8L2, COL18A1, PPP2R5B, SLC39A13, SHARPIN, DOCK6, LRP3, CPLX1, PARP10, DAGLA, USP20, MYO15B, GPSM1,
ENKD1, RFNG, DVL1, BCAR1, LTBP4, PLXNB1, SLC26A1, RING1, METTL25B, PHRF1, WASH2P, PTPN23, ZSCAN18, TCIRG1, CLASRP, CICP14, CPSF1, ZFTRAF1, SCAMP4, ZSWIM4, SLC12A7, SLC49A3, FBXL19, TNFRSF14, ABCA2,
JMJD7-PLA2G4B, DAPK3, TP53I13, PIDD1, SNRNP70, VPS51, LMF1, DPP7, PGAP6, PLEKHN1, SLC38A10, LCAT, OGFR, DCHS1, NR4A1, WDR90, AHDC1, PTOV1, TBC1D10B, NRBP2, EXOC3L1, MICALL2, SGSM3, MXRA8, NUMA1,
CASKIN2, FAM234A, PICK1, RNPEPL1, RABEP2, HSF4, E4F1, SUN2, TRAPPC14, SLC2A4RG, ATG4B, TRMT2A, ZER1, AGAP3, SSBP4, ARID5A, PRR12, ATP13A1, RALGDS, SLC16A8, SH3GLB2, MED16, FCSK, TMEM175, TFE3,
WFS1, NOTCH3, XAB2, ASAP3, RP11-274B21.3, PAK4, USP19, LIMS2, CDAN1, CUL7, CACFD1, AP1G2, ATG2A, NFATC4, PPP1R37, ANO8, FBRS, CFAP410, HGS, INPPL1, RAB3IL1, ACBD4, FAM193B, CIMAP1B, URGCP,
ERF, AC145212.2, STAB1, TEPSIN, FBRSL1, TMEM184A, MIER2, PPP1R13L, FBXW4, AC255361.1, CNKSR1, GHDC, NOTCH4, BCL3, TESK1, STRN4, TOM1L2, PPAN-P2RY11, ZYX, ZBTB48, BICRA, WBP1, CSNK1G2, ZMIZ2, GAK

Transcription factor: MAFK (MAF bZIP transcription factor K)
